# Sodium Chloride

Organism: Homo sapiens
Source: Harmonizome dataset CTD Gene-Chemical Interactions
Set type: chemical
Association: gene-chemical associations by manual literature curation
Measurement: association by literature curation

An inorganic chloride salt having sodium(1+) as the counterion. (Chemical Entities of Biological Interest Ontology, CHEBI_26710)

Genes (61):
- ACE (angiotensin I converting enzyme)
- AGT (angiotensinogen)
- AGTR2 (angiotensin II receptor type 2)
- AVP (arginine vasopressin)
- BAX (BCL2 associated X, apoptosis regulator)
- BCL2 (BCL2 apoptosis regulator)
- BCL2L11 (BCL2 like 11)
- CALCA (calcitonin related polypeptide alpha)
- CASP3 (caspase 3)
- CASP8 (caspase 8)
- CCL5 (C-C motif chemokine ligand 5)
- CD38 (CD38 molecule)
- CDH3 (cadherin 3)
- CLDN4 (claudin 4)
- CYBA (cytochrome b-245 alpha chain)
- CYP11B2 (cytochrome P450 family 11 subfamily B member 2)
- DES (desmin)
- EDNRA (endothelin receptor type A)
- EGFR (epidermal growth factor receptor)
- FMO1 (flavin containing dimethylaniline monoxygenase 1)
- FOSL1 (FOS like 1, AP-1 transcription factor subunit)
- GFAP (glial fibrillary acidic protein)
- GPX1 (glutathione peroxidase 1)
- HIF1A (hypoxia inducible factor 1 subunit alpha)
- HMOX1 (heme oxygenase 1)
- HSD11B2 (hydroxysteroid 11-beta dehydrogenase 2)
- HSPA1B (heat shock protein family A (Hsp70) member 1B)
- ICAM1 (intercellular adhesion molecule 1)
- IL6 (interleukin 6)
- JUN (Jun proto-oncogene, AP-1 transcription factor subunit)
- MAPK1 (mitogen-activated protein kinase 1)
- MAPK14 (mitogen-activated protein kinase 14)
- MAPK3 (mitogen-activated protein kinase 3)
- MT1A (metallothionein 1A)
- NFAT5 (nuclear factor of activated T cells 5)
- NOS1 (nitric oxide synthase 1)
- NOS3 (nitric oxide synthase 3)
- NOX1 (NADPH oxidase 1)
- NPHS2 (NPHS2 stomatin family member, podocin)
- NUP88 (nucleoporin 88)
- PGR (progesterone receptor)
- POMC (proopiomelanocortin)
- PPP1R12A (protein phosphatase 1 regulatory subunit 12A)
- PTGS2 (prostaglandin-endoperoxide synthase 2)
- RAC1 (Rac family small GTPase 1)
- REN (renin)
- SLC12A1 (solute carrier family 12 member 1)
- SLC2A1 (solute carrier family 2 member 1)
- SLC9A1 (solute carrier family 9 member A1)
- SLC9A3 (solute carrier family 9 member A3)
- SLC9B2 (solute carrier family 9 member B2)
- SOD1 (superoxide dismutase 1)
- SOD2 (superoxide dismutase 2)
- SP1 (Sp1 transcription factor)
- SULT1A1 (sulfotransferase family 1A member 1)
- SULT1A3 (sulfotransferase family 1A member 3)
- TGFB1 (transforming growth factor beta 1)
- TJP1 (tight junction protein 1)
- TNF (tumor necrosis factor)
- TP53 (tumor protein p53)
- TRPV1 (transient receptor potential cation channel subfamily V member 1)

Link: http://ctdbase.org/detail.go?type=chem&acc=D012965
